IGF2-AS (Homo sapiens): relations recorded in curated interaction databases

IGF2-AS interacts with ATF1 (BIND) [PMID 15806162]; ATF2 (BIND) [PMID 15546613]; BCL3 (BIND) [PMID 15829968]; CHUK (BIND) [PMID 15494311, 15808510]; CREB1 (BIND) [PMID 15806162]; CREBBP (BIND) [PMID 15808510]; CTNNB1 (BIND) [PMID 15592430, 15829968]; E2F1 (BIND) [PMID 11799067, 15574337]; E2F2 (BIND) [PMID 15574337]; E2F3 (BIND) [PMID 15574337]; E2F4 (BIND) [PMID 11799067, 15525513, 15782160]; ELK1 (BIND) [PMID 15806162]; EP300 (BIND) [PMID 15494311]; ERBB2 (BIND) [PMID 15380516]; ERCC3 (BIND) [PMID 15893730]; ESR1 (BIND) [PMID 15808510]; ESX1 (BIND) [PMID 15897875]; GTF2B (BIND) [PMID 15897875]; H3-4 (BIND) [PMID 15494311]; HDAC3 (BIND) [PMID 15494311, 15829968]; IFI35 (BIND) [PMID 15380516]; IKBKB (BIND) [PMID 15494311]; JUN (BIND) [PMID 15546613, 15806162]; KAT5 (BIND) [PMID 15829968]; KLF2 (BIND) [PMID 15735666].
IGF2-AS interacts with MAP3K1 (BIND) [PMID 15829968]; MBD1 (BIND) [PMID 14633992]; MBD2 (BIND) [PMID 14633992]; MBD3 (BIND) [PMID 14633992]; MECP2 (BIND) [PMID 14633992]; MED1 (BIND) [PMID 15989967]; MYC (BIND) [PMID 15856024]; MYCN (BIND) [PMID 15660126]; NCOA3 (BIND) [PMID 15808510]; NCOR1 (BIND) [PMID 15829968]; NCOR2 (BIND) [PMID 15494311]; NFKB1 (BIND) [PMID 15494311, 15829968]; ORC2 (BIND) [PMID 15910003]; PIAS2 (BIND) [PMID 15580267]; POLR2A (BIND) [PMID 15565158, 15808510, 15829968, 15899964]; RB1 (BIND) [PMID 15716956]; RBL2 (BIND) [PMID 15525513]; RELA (BIND) [PMID 15494311, 15652748, 15660126]; RIGI (BioGRID) [PMID 32513696]; RUVBL1 (BIND) [PMID 15829968]; RUVBL2 (BIND) [PMID 15829968]; SERPINB13 (BIND) [PMID 15829968]; SP1 (BIND) [PMID 11988536]; SRF (BIND) [PMID 15806162]; TAB2 (BIND) [PMID 15829968].
IGF2-AS interacts with TAF1 (BIND) [PMID 15899964, 15988478]; UBE2D1 (BIND) [PMID 15494311]; XRCC5 (BIND) [PMID 15910003]; YWHAE (BIND) [PMID 15494311]; ZBTB17 (BIND) [PMID 15856024]; ZBTB33 (BIND) [PMID 15543138].